# transmembrane-ephrin receptor activity

Organism: Rattus norvegicus
Source: Gene Ontology annotations
Aspect: molecular function
Evidence codes: IBA biological aspect of ancestor; IEA electronic annotation; ISO sequence orthology; ISS sequence or structural similarity

Combining with a transmembrane ephrin to initiate a change in cell activity.

Genes annotated directly (5):
- Epha1 (Eph receptor A1): enables, IEA; ISO
- Epha4 (Eph receptor A4): enables, ISS; IBA; IEA; ISO
- Epha10 (EPH receptor A10): enables, IBA; ISO
- Ephb1 (Eph receptor B1): enables, ISS; IBA; IEA; ISO
- Ephb2 (Eph receptor B2): enables, IBA; IEA; ISO

Genes annotated directly: enables, IBA (5):
Epha3, Epha5, Epha6, Epha7, Ephb6

Identifier: GO:0005005
Synonyms: transmembrane-Eph receptor activity
Parent terms: is a ephrin receptor activity
